Gene set: Runx1
Organism: Mus musculus (genes given as human orthologs)
Source: Harmonizome dataset JASPAR Predicted Mouse Transcription Factor Targets 2025
Set type: transcription factor
Association: target gene-transcription factor associations predicted using known transcription factor binding site motifs
Measurement: association by computational motif search
runt-related transcription factor 1. Core binding factor (CBF) is a heterodimeric transcription factor that binds to the core element of many enhancers and promoters. The protein encoded by this gene represents the alpha subunit of CBF and is thought to be involved in the development of normal hematopoiesis. Chromosomal translocations involving this gene are well-documented and have been associated with several types of leukemia. Three transcript variants encoding different isoforms have been found for this gene. [provided by RefSeq, Jul 2008] (NCBI Entrez Gene Database, 861)
Link: https://ncbi.nlm.nih.gov/gene/12394

Genes (2500):
SYCP3, PRAMEF7, VN1R5, SPIN2B, EIF1AY, DEFA6, PRL, IFNA7, OR4C15, MRGPRX1, ZNF34, ALYREF, KRTAP4-5, ZNF429, SPOP, OR14C36, KLK1, SERPINA3, LOC107987479, HSD3B1, SSX4B, KRTAP4-3, RBMY1D, OR5P2, LILRB5,
H2AL3, FBXW12, CSTA, CES2, OR8K3, TAS2R14, PPP1R3G, KLRC1, TCL1B, OR5B3, KLRB1, OR2AG2, KRTAP5-11, POTEA, FAM9B, ZNF845, OR8G5, MSANTD5, RNASE3, CYP3A5, GZMB, CD200R1, CLDN34, ZNF780A, LY6S,
SLC22A9, CLEC4C, OR4A16, SOAT2, OR2H1, SPACA3, OR10G3, AMER2, NLRP4, OR10AG1, SERPINB9, TRIM5, GAL3ST3, REG1B, OR4X2, MFAP1, RDH16, H2BC13, OR2A14, MNDA, SERPINB6, MAGEB6, SERPINA1, SLFN11, OR8B12,
SULT2A1, UBXN10, KRTAP4-12, FPR2, KRTAP10-11, CD300LF, OAS1, SIRPB1, SPATA31F1, OR7G1, AKR1B10, IFNL2, HIBCH, GBP6, GSTM1, KRTAP5-2, CDC5L, ADGRE1, KCNN4, SLC28A2, S100A9, DYNLT1, RAB7B, ZNF775, TCEAL6,
KRT6C, SLC38A1, CYP2A7, OR3A1, ZNF724, OR5H15, TAS2R10, UPB1, OR52N2, AADACL4, SLC25A15, SPCS3, BCL2A1, APOL3, DEF8, AOC1, SERPINB3, BCL11B, SEMG2, OR4C11, PCDHB5, DLC1, SLCO1A2, OR2Y1, PRSS2,
SPATA45, ENO1, AGAP2, ASGR2, RTL8C, OR8D1, OR52A5, KRTAP13-3, RBM12B, KRT85, ANG, H4C15, SH2D1B, PDCD4, SLC36A1, CENPT, CWC22, SYTL1, CDPF1, OR10W1, DDX59-AS1, RIN1, OR5M3, PZP, OR8A1,
SENP2, DGKE, H2BC4, DNAAF3, IER3, OR8H3, HSD17B4, VDAC2, LOC112694756, USP51, CASS4, HLA-DMB, NANOS3, PABPC3, TMEM184A, SKP1, CES1, TRIM6-TRIM34, KRTAP3-3, HAVCR1, OR10S1, UNC45B, OR10H2, OR10AD1, TMT1A,
MTFR2, VN1R4, CD209, MAPK1, RPL23A, MAGEA10, AIFM2, TAAR8, GPX6, HSPB3, SPINK9, OR51F1, MS4A6A, CLEC2D, GSDMC, PCDHGB6, UGT1A7, LEFTY1, DOK2, TRIM28, CLCNKA, OR2AJ1, OR51S1, OR5AN1, ZNF233,
OR7G3, NYNRIN, SLC47A1, PDPK1, SMIM44, OR10A3, CWH43, YIPF2, TIMM29, MIURF, RETNLB, SH3BGRL, PRR23B, PSD4, OR4E1, MPZ, CP, NPSR1, CHGA, ALPP, CD59, METTL4, CRACR2B, HEMGN, ACY3,
BNIP5, PNKD, TGM3, SHANK2, LANCL2, CD84, NAT8, CACNG5, CCT8L2, OR6C68, GBA1, OR10X1, TSPAN32, CDH15, TRAPPC3, TNFRSF10D, TGIF2LY, MASP1, CYP4F2, FGF22, OR5T2, PCDHB4, NDUFB11, CXCL10, REG1A,
DYRK1B, TIFAB, OR7G2, CPNE2, CCL21, ZSCAN22, JPH3, CD1D, OR2W3, OR4D10, OR7E24, SMPDL3B, NSMCE4A, ERVFRD-1, IL22RA2, BSG, SPAM1, GRAPL, TP53RK, NME9, SCML2, ASB6, KRTAP4-1, FUNDC1, CYP4F12,
ACOT1, CFAP45, ACSL6, RUNX2, ITLN1, PDSS2, MED12, PM20D1, FHIP1B, TMPRSS5, CTHRC1, SLA2, TTR, ICAM2, CXADR, NXF2, DHX34, TYROBP, OR7A17, SHISAL2A, IFIT3, NYX, TAS2R1, CCL3, CDS2,
FEM1C, GRINA, ALPK3, SERPINB12, CLEC4M, BEX4, CCM2, HENMT1, AHCY, NLRP1, DGLUCY, TRPS1, CTNNB1, AMBP, TGFB1I1, LZTS1, MGLL, OR4K15, PLA2G12B, VSIG10, LGSN, TEKT2, CSRP3, ALDH3B2, THAP7,
PWP1, WAS, ANKRD31, SLC52A3, ALKBH7, DPH2, H2AC4, YBEY, ADAT3, IRF7, MOBP, MATN1, SYT1, SLC6A12, CHIA, FAIM, SPNS3, MINDY1, IDO2, AURKAIP1, OR2T5, BGLAP, SEPTIN3, PSMD6, TGOLN2,
CABP4, NOD2, NACA, DEFB123, YPEL1, DNALI1, UTS2B, FAM111A, FASN, CPTP, NCBP3, NEURL3, PIGP, PPP1R17, PI15, CCDC50, METAP2, SNRPD2, PLEKHG3, WDR76, GGH, NXPH2, HERC2, DPEP3, S100A6,
OR9K2, MIIP, TPPP2, TRIOBP, MRPL40, APOF, FOXI1, FBXO22, CEP170B, OR4F17, CHEK2, KRT23, PAH, PATE1, SLC10A1, ASTL, CMTM5, PDZD2, OR10G2, CERS2, RPLP2, FABP2, GPBAR1, SLC6A20, TNFRSF14,
ACSM1, CIRBP, IRGM, LYNX1, DSG1, TMEM67, CLTA, ADAM2, IFT57, PDE6C, SLC17A4, ZNF395, KCNE1, PEA15, CORT, CCDC89, AWAT2, GRIN3B, HSPA1L, PPA1, INS, SLC44A4, OR10Q1, OR56A3, AAAS,
LYPD8, LRCH3, CLDN6, SSB, OR5AU1, FGF4, NLRP3, AGR2, BBS10, GJA4, HYKK, ORAI3, ARHGAP40, CYP4F8, FAM135B, PVR, PRSS36, RBM33-DT, TUG1, PRICKLE1, IDI2, CLDN5, DENND1C, CASC3, VWC2L,
ARHGAP8, CMYA5, VWA5A, SLC48A1, TMEM214, MED20, PLPPR3, ADAM20, IFT70B, XYLB, FAM161A, AMMECR1L, PRPF38A, SRPK3, SETD2, MMP1, PRPH2, THEM4, TEX13B, SERPINB1, PTGR2, NUP50, RUNX1, ASB18, JMJD4,
CARD6, ALMS1, NUTF2, THEM5, BLTP3A, CXCR3, KLHL38, ADRA1A, ANXA1, RAB27B, BORCS5, ATAT1, PLSCR1, ENTPD6, CALN1, DMTF1, PRAP1, MDFIC2, LRRC34, RARB, DMKN, UNKL, ZNF326, CLIC5, NECTIN2,
BCO2, MTMR14, FAM177A1, IFNGR2, UBASH3A, TRIM26, CLEC4A, UGT3A2, AXIN1, NKPD1, HSPB8, CAPN3, OCIAD2, PLAC8, CST3, CSMD2, IL36RN, PANX3, LRRC2, ANAPC7, SDC2, PNKP, SPATA31H1, CD3D, XRCC6,
FBF1, PIGT, MATK, MYEF2, APOL6, CD300LD, FGD2, LMNTD2, CPQ, NDUFAB1, CCL27, RAB27A, SMOX, OR51B6, APOA2, OR5T3, ATG5, AKAP3, MAP4K2, PRPS1L1, SEMA6D, CA10, CPA6, CALY, YIF1B,
TBC1D12, LAPTM5, BID, GJB6, SLC9A4, OXCT2, SH2B2, MRPL41, ERCC3, PLBD2, PKD1L1, NISCH, RDH12, PSMD5, FSBP, CIDEA, TPSB2, CROCC2, LY6G6F, ABCG1, OR2AK2, TRAPPC3L, SFTPC, KYNU, UGT1A3,
SELENBP1, RGS11, SBK2, RTL9, TRAF3IP3, MSANTD1, MYT1, MS4A5, PDE6A, FUNDC2, LRRC26, KRT33A, SCNN1B, OR2W1, CXCL17, MKRN2, SLC6A4, TRMT5, PABPN1L, REC114, EVA1A, DCAF12L2, PMEL, QTRT1, SCARA5,
TNIP3, KRI1, PFKFB4, RGS4, TCL1A, GYPE, KNG1, PLPP3, GDPD3, SPTBN5, PPTC7, ATP4A, IFIT1B, MMP3, BCAS2, BCL2L15, MPEG1, MRPL3, TMEM191B, FER1L6, B3GNT4, GALR3, OR4C45, SBDS, CIDEC,
RAB33B, SRRM5, MCM3AP, TAS2R60, GBGT1, LRRC9, XKR9, NOL6, BRF2, LY6G5C, TSGA10, TRMT13, RTP4, PSMB11, NAGLU, PDHA2, MCM9, PPP4R3C, CDCA7, MFSD2A, TCEANC, ADIPOR2, PEX11B, OR6B3, TSTD1,
SMLR1, MRPL13, OR8B3, CLIC3, DHRS7C, HOXB2, RNASE12, IRAG2, ARPC1B, OSCP1, PTP4A3, CACNA1F, AAR2, ZNF483, SDR9C7, KHDC1L, MLLT10, PIP4P2, CIZ1, DNMT3L, TFAP2B, KLRD1, FAXDC2, UTP14C, PDIA6,
GPHB5, OSBPL11, ACADSB, CXCL3, PCNX4, TIAM2, PARD3B, CXXC1, FILIP1, CASP2, SDHB, MEIOB, WEE2, PSMD9, ADRB3, ADAM21, HOGA1, LGALS4, CHIT1, SYT3, PGAP1, ADSS1, OR51I1, TNNI3, BIRC5,
CLVS1, TMEM221, ENDOU, SLC2A2, FAM20C, KRT7, INAFM2, AWAT1, MPP4, WFDC3, DNTTIP1, EFHC2, INVS, ZSCAN12, LRRC58, NLRP2, UBALD2, MYZAP, RPLP1, STYX, ZSWIM3, H1-4, ARSI, ALDH4A1, GIGYF1,
SULT2B1, KCNJ3, SEC14L5, TBX6, NTPCR, GPM6A, CCDC185, USP48, MAP3K19, FAM107A, PLA2G4B, LMTK2, PABPC4, TSPAN17, SLC39A10, IFNLR1, C5, CCDC190, RIMBP2, SCARF1, VEGFD, SHANK1, CYP11A1, TGFB1, PCDHA1,
CELA3A, MACROD1, PLSCR5, HNRNPL, SKOR1, ASAP2, RD3L, P2RY10, NAGS, VPS33B, IL1R2, NLRP9, GNAS, MGST2, GLP2R, KHDC3L, CATSPER4, MAP3K13, MUTYH, TOE1, SPMIP10, CACNA2D2, SUMO2, CADPS2, SLFN12L,
SCIMP, NOX1, IL10RA, D2HGDH, OR4B1, AP5S1, SETSIP, PEX19, NMRAL1, HHIPL1, MYO7B, GTF2F1, TMBIM1, BCL10, TFE3, NME8, EIF4A2, MRPS33, OTOG, LRRC55, RNF113A, MICAL3, OR52N4, SECISBP2, TASL,
HEXD, OR4F6, DLK1, SLC1A5, CD22, FKBP1C, MBNL2, PIKFYVE, TAGAP, CDH13, NR0B1, ARMC7, ZNF474, TNNC1, SPRN, MYOT, SIDT1, OR51Q1, APLNR, PSMG1, EPHA2, TRRAP, LRRC37A2, MINAR2, HBE1,
QRICH1, GIMAP8, OR5D18, RIPK1, LRFN1, DPM2, MEX3B, GDA, TLE7, CD24, CFAP126, NICN1, MIA3, TRIM14, ZNF146, ZCCHC10, MRPS34, DLGAP3, BRME1, CERS6, TEX11, NDN, SCO2, PSMA6, ZP4,
RHOH, SPEM2, SAP18, NUBP2, APEX2, RRP1B, ZNF317, MOB3C, TMEM45A, ARMCX4, SEMA5B, FAM185A, SLC5A2, B4GALNT1, DEFB4B, TTF2, APCS, SLC25A24, CAPN12, SVIL, OR11L1, ASS1, CCDC9B, LRIT1, SENP6,
PCNP, CBR4, CCL8, MRPL12, NR2E3, BPIFB6, DHX16, AGA-DT, MPC1, PPP3R2, ANKRD34B, GBP2, NSUN3, ARHGEF3, TREX1, RNASE13, ARHGAP12, FCN1, RCAN1, HPN, UGT1A6, MOCOS, SYSRN, GRB7, CERS4,
KRT12, AK1, PHYH, OR2B6, C1R, AIM2, TINAGL1, BHMT, PDHX, ITIH5, SLC22A5, MXRA8, GPR171, SP8, NOL9, PPP1R9B, ARHGAP15, B4GALNT3, SV2A, PRSS55, PRSS51, TCP11L1, DNAJB13, IL18, CD40,
IQGAP1, TMC5, HSD17B13, ATP6V1F, FOXS1, QRICH2, GPR15, UCMA, NDRG3, CEP295, SEC14L2, TM4SF1, RTP3, OTC, ABCA9, LMBR1, SGPP2, HPCAL4, OR4D2, FXYD2, NAPSA, LMO3, GDI1, SEC24D, CXXC5,
PEX14, ADAMTS8, TMEM101, NDC1, CYP2J2, OC90, P3R3URF, ITGAX, OR9I1, FAM8A1, RNF123, B3GNT6, SNX30, SH2D1A, RIBC2, INTS10, PTCHD3, TGM5, IGFLR1, GALNT11, UBE3B, ATP10A, ADGRF3, NRROS, PROSER3,
HSPB6, CCL7, RSU1, CHST3, CHAD, FAM240B, OR10H3, ZNF821, ETV1, RETN, SLC9A5, PDE5A, NLRP6, SERPINE1, DTYMK, FAM228B, KIAA1210, GLT6D1, PIERCE1, CCDC138, PRDM5, KCNJ2, CLEC11A, OR51I2, OR14A2,
OR4C46, VWA7, CDK20, KCNK1, RPS9, DDR1, BFAR, APLN, AUNIP, ADAT2, IFIH1, ADHFE1, GPR143, TRIML2, GSG1, RGS14, SLC29A3, RASSF2, GRB14, REEP2, PDE6G, GCAT, ZBTB24, OTOP2, OAZ3,
IKZF4, ATP5MJ, OR52B4, CDC20, PIWIL1, KCTD10, ZNF697, SYT16, PGAP3, CALML3, OPRL1, ALKBH8, POLI, PABPN1, MTG2, ACP5, ARSA, CLDN2, SUB1, MYBPC3, TRPM6, GMIP, VWA8, CLDND1, AGPS,
GALT, HRK, SSUH2, GRM7, OR51T1, SLC38A6, ACOT9, RTN1, PTPRCAP, GRK1, SLC17A9, MROH9, SLC6A16, GCSAM, CMPK2, IRGC, MAGOHB, CASP1, MYORG, DOCK1, CFLAR, SLC25A18, VIM, CLSTN1, ZNF475,
PRNP, CFAP276, DAAM1, NR1I3, EME1, SERPINA2, ACRBP, NSRP1, PARS2, OR4C12, BLK, TXK, TUSC2, KTN1, OR6N2, COL20A1, TXNDC15, SLC7A7, SLC22A13, PSMB10, ZCCHC4, DYM, TLR8, GNPDA2, APOBEC4,
SH2D3C, CACNA1C, DECR1, SPACA7, TBX1, CXCL13, SLC9A1, TMEM163, ARAF, RIMS4, WNT7A, ITGA11, EIF3H, NMD3, CENATAC, ZBTB4, AHSP, PLCXD1, CDK15, PTAFR, SLC16A7, PFKP, PODNL1, FCGRT, UFL1,
SLC25A23, NOSTRIN, NOMO3, PNMA6F, RPL7A, MED22, TMBIM6, DHX8, ACE2, OR5F1, MAGEB2, TTLL3, OR10A2, LIPE, HSPA1B, PRKCQ, NDFIP1, RCOR2, STAT1, MAMLD1, CC2D1B, TNFSF13, MRE11, BCO1, PCDHB14,
GAPDH, NXNL1, ASCC2, LHFPL5, ABI3, TANGO6, BCLAF3, ORMDL2, NUDT19, COX4I2, TAS2R46, MAP4K5, CAAP1, PJA1, TAPBPL, OR4A47, ZP3, RAD51AP1, CRPPA, TMEM86B, LYSMD4, TMEM81, SLC10A4, PNRC1, CLDN20,
COLGALT2, OR6C1, TRHR, ZNF575, INHBE, JAK3, FAM181B, TTLL13, MRAS, TRABD, ARHGAP32, MRNIP, ACLY, PPBP, CCNI, DNAH7, TPO, PAPSS1, ALAS2, CATSPERT, ST18, KCNK13, ADAM33, CATSPERQ, TAS2R4,
GEMIN8, CDH17, LGALS3BP, CMPK1, TEX13D, CTSF, ANAPC15, EPC2, WDTC1, ABCA7, LIG4, PRSS16, OR5V1, LRRC17, BAZ2B, MARCHF7, SSRP1, RBM47, DCSTAMP, POLA2, ITGA10, COX7C, ARL6IP4, GHRHR, TMEM200C,
TSPYL1, ACAA1, GRPEL1, MRPL37, TALDO1, SDHC, FMO5, SIX1, BANP, SHCBP1, ERI2, UBE2C, DNAJC12, CC2D2A, CFI, MSTO1, LIF, SIGLECL1, SFTPA2, PRKCSH, GTF2A2, LZTR1, P4HA1, GSTO2, ACOT8,
GPCPD1, CD63, ST6GAL2, PSEN1, SCN7A, B3GLCT, GHRH, NHSL3, DNPEP, ZBTB17, VBP1, TMEM247, BHLHE23, NARS1, ATOSA, PRSS57, GCA, CDC7, MINDY4, LMTK3, TAC4, KCTD7, OTOR, TBX22, BSPRY,
LY6G6C, ASDURF, ODAPH, FEN1, OLFM3, IQCF3, EXOC4, SERPINB13, EXOC3L1, SOS1, ABCG2, STX7, PATE3, SNRNP200, FAM187A, SHANK3, ANTXR1, INSYN2B, PRR14, COMMD7, AADAT, SLAMF7, PAF1, IL38, DEPDC5,
ACTBL2, PTPRA, PLA1A, LGALSL, PRR9, HCST, CYTH2, SAXO1, NRDC, PGF, PSMF1, N4BP2L2, ATRAID, ZBTB5, HAS2, LOC124905743, FANCB, GP1BB, FSD1, INSC, DDTL, PAX2, SUMF2, SPO11, NHP2,
EGR1, PTP4A1, LDOC1, DENND2D, ZFYVE27, SMARCA1, NEMP2, ZNHIT2, SLC22A12, CD37, MILR1, LYL1, PARVG, FADD, C5AR1, WDR27, INPP5E, RGS21, S1PR4, AKR1B1, LMOD1, MFSD6L, RNASEL, ACKR5, MANSC4,
CEP295NL, TNNT1, SMPDL3A, ZCCHC12, WIPI2, ATG7, CCR1, HR, FCGR1A, C8B, SUSD2, OR1N2, CYP7B1, CD320, USP30, KANK1, TAS1R3, MON1A, CD244, IGSF11, WIF1, CAPN8, LYPLAL1, GJD3, POLG2,
GJA5, IKZF5, GPD1, CCNB1IP1, PARP2, OR8U1, AARSD1, OR56B1, REXO4, FBXW10, TTC16, THUMPD2, CCDC126, REDIC1, TNS2, HEXB, BCAT2, RAP2B, EIF1AX, PLPP5, PPFIA4, DNAJC15, APOC3, SFRP1, FOXL3,
FAM181A, IFNG, FGF1, SPRYD4, DPH5, HOXB6, RNF182, GKN1, CPLANE1, PICK1, ADD2, DCUN1D1, SAR1B, SPINK4, ARMCX1, TBC1D7, CYCS, BLOC1S5, PKD1L2, CBX1, KCNK7, SLC2A1, UHRF1, MIS18A, LRIG3,
BBS9, APBA2, LPA, OR2A4, CYFIP1, P2RY13, SERPINB11, MPV17, REG4, RNF227, BCAS3, AMH, RTKN, LCAT, CLDN15, GARS1, DMAC2, PDGFD, SDHAF2, RET, DSTYK, KPNA1, LRIF1, FABP4, PLEKHB1,
UCN2, TRAIP, OBP2B, TAAR5, GSTZ1, ZNF518B, ANKRD37, POLR1B, MPHOSPH10, MCEE, CSRP1, FGL2, PYROXD2, OLFML2B, DHRS11, PHETA1, NGF, KLHDC7A, CABP2, CRIP3, BBS12, WDR81, CDH12, PNPLA2, FBXO41,
DMBT1, OR2B11, COX7A2L, IDNK, OR5A2, CHRNA1, RNF26, DRC11L, RAB19, TMEM18, LY6D, FNDC10, DPEP1, ITGB6, FLRT1, HRCT1, TLE5, CD151, UPK3BL1, CHORDC1, CTAG1B, ACER2, RAMP2, CENPH, ADM,
CCDC170, BDP1, DAND5, HYDIN, HOXA10, ARHGAP29, PRLR, STARD13, COIL, CALB2, CAB39L, LGMN, DNAJC18, GALNT6, SELENOW, TMEM92, CERS3, CCR2, DENND10, GYPC, SMUG1, OR2C1, FUCA2, C1QTNF9B, RSPH3,
ADCY8, OR5D14, LLGL1, NRDE2, ATP6V0E2, BDH1, CDCA8, OR5K4, EFCAB10, CCNH, PHF11, IFNGR1, SERPINA6, PMVK, CNKSR3, MROH1, STAT6, STAB1, RNASE10, AP4B1, DCLRE1B, SGSM3, GNGT2, ZFP90, MID2,
RAB9A, CCDC17, NUP43, USP21, ENTPD3, HTRA1, TRPT1, NUDT22, UBD, RDH14, ACP3, OCA2, KLHDC9, SHFL, INTS11, EML2, EPHX4, OR5M1, GK2, TUNAR, SVBP, EFCAB9, MINPP1, S100A3, RPTOR,
ERRFI1, CD300C, LCT, SEC14L1, GAB2, ADH7, ULK3, SLAMF9, VGLL3, ATP6V1G2, RMI2, PRX, TRMT9B, CMC4, LPGAT1, PMPCB, SYT5, SCNN1A, DPF1, XYLT1, KLF8, STK36, RNF25, DNAAF6, OPHN1,
HHATL, ZNF853, ZNF879, COMMD8, NUDT7, NEK8, TLCD1, FAM220A, SMIM10L3, ENPP7, RBFOX3, PSPC1, VAMP1, OR2A1, TAF7L, CCDC88A, UBE2E2, NDUFA12, TNFAIP8L2-SCNM1, LYSMD1, NEURL2, LSP1, IL18BP, OR11H7, CNRIP1,
SRP9, STMP1, NSMCE1, CS, SLC39A7, PTGDR2, RFC2, THUMPD3, B3GAT2, POC5, GPBP1L1, ZNF648, C1QTNF3, CYP4F3, ZNF77, PUDP, ALDH1A1, GGCX, GJB4, KRCC1, CFAP221, B3GALT1, XPNPEP2, ZNF579, TMEM177,
KMT5A, RBM10, OR5D3, FAM167B, AFF3, MKX, ASXL1, FATE1, CYB5R4, TMEM35A, IQGAP3, NRXN3, IQCJ, NAA80, MAF, IL23A, TMEM204, SHPRH, DOP1B, MPO, ATG9B, DAB2, TOMM40L, ADGRF1, TEKT3,
TIE1, TACC2, DSCAML1, MAGEE2, TRIM25, INTS14, OTUD6B, GOLT1A, CCDC8, IL22, NEU4, KATNA1, GNG12, OR1J4, TEX19, CCDC200, PPP1R2B, SPACDR, IL27RA, WFDC12, NLRC3, PDE2A, MEI1, CRISPLD2, ACKR1,
UTP20, CCNDBP1, NRBF2, GALNTL5, ACTL6B, ETS2, BOLA3, GPR146, UBE2A, C1QTNF1, PLK5, MS4A1, CER1, DDI2, DCLK1, VTN, OST4, IFNE, KDM4C, HSF2BP, PDGFRA, CYYR1, KCNH1, GLRX, OR5W2,
RGS8, BRMS1L, OR6C6, ATG4A, OR5AL1, ZAP70, ADAMTSL2, ARHGEF7, PCK2, FUT7, DYNLT2B, IL20RA, IKZF1, RAB42, TMEM94, ANGPTL8, ADCK2, CHAC2, ZC3H12A, ADGRG7, TMEM267, PGGHG, PROC, ARTN, DIP2B,
ARHGAP45, UBE2S, UIMC1, CHADL, TK1, NSDHL, TIPE2, MRPL23, LINGO4, ATP6AP1, LPAR3, UPK3A, PUS7, NT5C1B-RDH14, BCL9, KATNBL1, GAS2L2, YIPF6, ZNF791, MRPL45, PLK3, COL11A2, MICA, SCARA3, PAM16,
DEFB115, SCD, SHISA3, FAF2, SPATA32, GPRIN1, ANKRD34C, DNAJA1, ZGLP1, TRAPPC12, BACE1, FBXO31, SLC9A2, CFDP1, CNPY2, SNX4, ARMH4, AQP3, RARA, PLPPR4, ANO7, SUSD4, GLDN, HTR2C, DDX46,
DTD1, MYOM2, FOXF2, TMEM216, NUDT16, MYCN, USP44, HEPACAM2, VPS50, BNIPL, PEBP4, PGK2, TAF5, NFATC2, NOAZFP, KCNH6, NT5E, LYZ, GARNL3, GIMAP5, GNPDA1, PCDHGC4, BPIFA1, MRC1, RXFP4,
DTX2, TMEM230, CCDC146, DBX2, CLCA4, QTGAL, GLB1L3, OBSCN, POU3F2, ZNF44, OSR1, GALK1, MOGAT1, TLR9, TARP, OR9A4, KRT84, CLEC4D, PNISR, B3GALT4, BYSL, IFT122, SRPX, ELMO3, UBL4A,
CELA2A, HOMER1, CCDC71, ISY1-RAB43, PROZ, HIPK1, FABP12, ALDOC, OAT, ERMARD, DYNLT2, DNAJB6, PDGFC, MYG1, IL36B, MRPS10, SLC25A21, PANK2, PLAAT3, GSDMA, RPH3AL, PCP2, CSTF2, TNFSF13B, ATP5MF,
NOXO1, LRRC71, CTAGE9, COL14A1, OR10P1, KCNMB1, DUSP13B, CAMK1G, H2AB2, HBQ1, TPP2, ZMAT4, MMP7, TAX1BP1, TAS1R1, LRP8, CD28, IDI1, RNF11, ADGRB2, DEFB116, TRIM38, TRIM7, CDK2AP1, DPYS,
SLC36A2, TLR3, OR10G6, OR13C8, TRPV1, NGFR, FMO4, SPATC1L, GPT, MFN1, GATA4, DGKB, POLR3C, RNF115, RPH3A, CDK3, CCDC68, ERMN, A4GNT, ZNHIT1, CSF1, BPIFC, RRN3, SLC17A3, CNTF,
PCARE, SH2D6, PCDHB13, CUL1, SLC5A9, DOCK8, CAPZA2, BMAL1, ATP2A1, FBXO4, CCDC90B, AKAIN1, ISL1, SNRPB2, CD79B, CCDC134, CCND1, LAMA4, DNAH8, CSNK1G2, JMJD8, MED17, PIP4K2B, ERAS, APOBR,
SPATA7, SAPCD1, PLSCR4, TMEM178B, OR8B4, THBS4, OR56B4, RHBG, LRTM1, NFU1, APH1B, HOXC9, SLC2A6, LMNB2, PLXNB3, SLC7A8, MRGBP, PIK3R5, ARHGAP25, TPH1, FLOT2, LIMD2, PTP4A2, TEX55, H3Y2,
PHKA2, BIN2, PABIR3, MUC19, KLHDC8A, DUX4, GPR82, PRR27, FAM120B, UNC13D, TRMT2B, HCN3, EXO1, RGS9BP, PPP1R14C, PRAG1, BMX, EPPK1, HSH2D, ADORA2A, ZBP1, SLC31A2, GPC6, MYO3A, CCR5AS,
CIMAP3, OR4A15, PDS5B, DLX1, GOT2, GPR39, PSEN2, LOXL4, PDXDC1, MPV17L, PFN4, ADAMTS18, RNLS, CENPI, ASIC3, ITGAL, SGF29, PLA2G4F, FBXL2, SAMHD1, ENPP1, PTPRB, HSCB, NUDT18, IL18R1,
COX14, CFAP70, SMC1B, ARL17B, CHRDL1, MEOX2, HRNR, KLHL23, FAM236B, SELENOP, YWHAZ, RRP9, MEPE, P4HA3, ARL9, MTERF1, DENND6A, AJM1, TMEM138, MRPL20, ZNF382, ITCH, DHRS3, AMN, DIS3L2,
COLEC12, TOX, SLC60A2, PRAM1, PSMC2, DNAJC2, ARHGEF16, HSD11B1, LARP7, P2RY6, FAM110C, OR1M1, GALNT1, ZDHHC1, BEND5, GABRA3, ADAMTS13, PIP5K1C, KCNMA1, SNX3, TRIM43B, TSEN2, ATP2C1, NMS, HES5,
ADI1, STARD8, SH2D4B, GMEB2, EID3, MARCO, SEPTIN5, EPDR1, MAP3K21, GPLD1, SMIM17, SMIM29, DUOX1, FAM47E-STBD1, DPT, COPS2, SYT9, NSMCE2, CLEC4G, PIK3IP1, TMED7, CLIC6, CARMIL3, RPL22, UQCR11,
MAGEB5, MCFD2, LCE5A, AACS, BPIFB4, SNX27, GNB3, ISOC2, CNGA2, FGF23, ZNF865, DPM3, SGIP1, OR51B4, ABCF2, GSTP1, ISCA1, CRTAM, KLC3, CENPQ, CELF4, RHOXF1, SEL1L2, PCDHA11, NFE2,
DUSP28, PPP1R15B, ADPRHL1, TMEM207, IAPP, GLMP, CCR6, EPX, PLCZ1, CDK17, OR1D2, FHIT, CCR7, SLCO4A1, SPTLC3, PIGA, PCBP4, AP3D1, LGR6, MUC1, LSM10, DDIAS, ANAPC16, CHCHD6, ZNF260,
LAMA2, B3GALT5, PGLYRP2, SYT12, KPLCE, CHCHD4, KRABD3, CCBE1, ADAM28, CLCA2, ARPP19, PMM2, TMEM186, FAM120C, CA12, ZBTB42, MTNR1A, PHF20, RPS6KC1, MTHFD1L, ELF5, TPTE, SPDEF, ODF1, GABARAP,
COLEC11, UBQLN4, RGS18, ANKRD60, LACTBL1, DSEL, EMD, HNF4G, SPAG4, GABRB2, PGPEP1L, TMEM115, MRPS16, ARHGAP18, HOXC13, TMED9, STX1A, DSPP, SCEL, VWA3A, SPMIP9, ENTHD1, LIPN, SPMAP1, LLGL2,
OR5K2, GPR18, RHOQ, TMEM212, GLT1D1, ZNF428, INSL3, SNRNP48, HABP2, PACSIN3, ZNF7, EGFR, QNG1, SLC1A4, EFHC1, TEK, INPP4B, GRID1, TCEAL7, ING3, CATIP, LRIG1, SBNO2, CSNK1E, DUSP19,
KIRREL3, FGF13, EPSTI1, BOD1L1, DNAH9, GASK1A, DAPK1, GZMA, CPPED1, RPSA, RAET1E, EMB, AVIL, CPSF6, B3GNT7, DRC11, SARAF, SLC36A3, WDR54, RIT2, ELL, PNPLA7, POLR2D, ZNF496, CYP4F22,
MTMR3, TRIM16, STAT4, FAM229B, TUBE1, PROK1, PAPLN, CDCP1, PSMC6, ADAD2, MCAT, RSPH4A, COPZ1, KCNV2, RC3H2, TRIM55, CWC15, BZW2, ACCSL, SLC38A9, DPAGT1, SLC6A1, DDX60, GPATCH4, C4BPA,
TNFSF4, TFRC, SCGB3A2, TFAP2C, PTH2R, TEX12, POLK, ABHD13, ADIPOQ, NGB, PMCH, EPCAM, CCDC187, ARHGAP30, RGL2, RANBP2, PATJ, RFX5, ABL1, CFAP58, ECT2, DEFB132, SFT2D2, ATP9B, GJB3,
NME7, SEMA3G, DESI2, TOX4, PPP1R35, DIP2C, PRELID3A, CNTN3, SLC19A2, SCRN1, POMT1, THAP1, PRR15, CYTH3, VGLL1, MYH3, KRTCAP3, CYB5R1, SLC35B2, PLAAT1, NKX1-2, FLT4, REP15, GCGR, RBP1,
STX17, RNASEH2A, SLC9A7, CCIN, OR4K1, ZDHHC24, EXOC3L2, ACKR3, CPT1B, ADRB2, ZNF692, PARP11, ECE1, NUCB1, KLKB1, CYP24A1, LATS2, PLAC8L1, DCLK3, STARD3, PRSS8, MTM1, HORMAD1, EID1, MYCBP2,
SLTM, SACK1B, LDB3, HOXB9, GOPC, GKN2, NPHS2, FOXH1, POLD1, SERPINF1, GNAI1, SOFU1, MED10, COX11, ZMAT5, STXBP4, EFEMP1, TGFBR3L, RBBP6, ERLIN1, BIRC7, TMUB1, ZNF507, ACSM2B, CARM1,
IL18RAP, GNL3L, TMEM160, OTOS, TSR1, BSND, SLC6A6, ABRAXAS2, CRISP3, STBD1, MSMB, ZNF593, DNAJB7, OXSM, FGFR4, MED29, TCEANC2, SCP2D1, SNIP1, CIMAP1D, MLXIPL, FGG, CHMP2A, SRP54, ANKRD49,
SRSF1, TAGLN, MYBPH, BTLA, MTUS1, CLIC4, ZNF721, RFFL, BATF, RPS6KA5, TAB3, MRPS5, ZNF2, SEZ6, ICA1, CRACD, NDUFA3, NR4A3, NAB2, SPATA24, KDSR, HDAC7, FSCB, OR52M1, LTC4S,
PTGER2, SOX14, ARHGAP26, ADNP, SPARCL1, OR2D2, CALCOCO1, SRI, MTMR1, COL26A1, SYCP1, CNOT7, IQCC, P2RY12, CAPZA1, LDAF1, TMEM39B, CD2, NDUFB10, KCNH8, EPGN, MKNK2, JMJD6, ENSA, ERP44,
SPHKAP, MUC16, SLC16A4, RPL10A, SULT1E1, ZIC5, MRPS31, SECTM1, APOLD1, UBA7, CFAP251, KYAT1, LRRC19, MTMR12, IGFALS, NCAPG2, ELL3, BRIP1, ATF6B, MAGED4, PFDN5, ITGA2, ATP13A5, RPL35A, DRC9,
LRRC74A, ANGEL1, SLC30A2, TMPRSS9, FMO1, PPP1R18, NUDT9, WDR6, DDX25, PUS3, TRAM1L1, POU2F2, TDRD9, PTX3, PRKRIP1, RAB40B, BTBD19, MEIG1, TMEM273, OSTC, RAC2, CYP21A2, TMT1B, WDR45, AKNAD1
